abnormal carbon dioxide level
Mus musculus (genes given as human orthologs), Harmonizome dataset MPO Gene-Phenotype Associations

anomalous concentration of CO2 in the blood, alveoli or other tissues resulting in the increased pressure of this component of body gases (Mammalian Phenotype Ontology, MP_0003860)

Link: http://www.informatics.jax.org/searches/Phat.cgi?id=MP:0003860
Set type: phenotype
Association: gene-phenotype associations from phenotyping studies of knockout mice
Measurement: association by various assays depending on phenotype

Genes (8):
- ACSS1 (acyl-CoA synthetase short chain family member 1)
- BCKDK (branched chain keto acid dehydrogenase kinase)
- EDN1 (endothelin 1)
- EDN2 (endothelin 2)
- EDNRB (endothelin receptor type B)
- HIF1AN (hypoxia inducible factor 1 subunit alpha inhibitor)
- RYR1 (ryanodine receptor 1)
- SOD2 (superoxide dismutase 2)
